Structure: angiogenic sprout
Species: Danio rerio
Database: Alliance of Genome Resources curated wild-type expression
Description: Portion of vessel wall that extends to form a new blood vessel.
Identifier: ZFA:0005604
Parent terms: is a vascular sprouts
Aspect: zebrafish anatomy

Genes expressed here (3):
- tek (TEK tyrosine kinase, endothelial): (Hatching:Long-pec, RNA in situ) PMID:20466977
- kdrl (kinase insert domain receptor like): (Pharyngula:Prim-15, RNA in situ) PMID:22921365
- cemip2 (cell migration inducing hyaluronidase 2): (Pharyngula:Prim-15, RNA in situ) PMID:28118600
